Gene set: Sirtuin family
Species: Homo sapiens
Database: Harmonizome dataset InterPro Predicted Protein Domain Annotations
Link: https://www.ebi.ac.uk/interpro/entry/IPR003000
Set type: protein domain
Association: protein-protein domain associations by sequence similarity to domain signatures
Measurement: association by computational motif search

Genes (7):
- SIRT1 (sirtuin 1)
- SIRT6 (sirtuin 6)
- SIRT5 (sirtuin 5)
- SIRT7 (sirtuin 7)
- SIRT4 (sirtuin 4)
- SIRT2 (sirtuin 2)
- SIRT3 (sirtuin 3)
